Organism: Xenopus laevis
Source: Alliance of Genome Resources disease annotations
Evidence codes: IEA electronic annotation

Associated genes (2):
- myo5a.S (myosin VA S homeolog): implicated via orthology, IEA based on MYO5A (Hsa)
- myo5a.L (myosin VA L homeolog): implicated via orthology, IEA based on MYO5A (Hsa)

Disease: Griscelli syndrome type 1
A Griscelli syndrome characterized by silvery gray sheen of the hair, hypopigmentation of the skin and neurological impairment without immunodeficiency that has material basis in mutations in the MYO5A gene on chromosome 15q21.2.
Identifier: DOID:0060832
Synonyms: Griscelli-Prunieras syndrome type 1; Griscelli-Pruniéras syndrome type 1; Griscelli syndrome, cutaneous and neurological type; Griscelli syndrome, cutaneous and neurologic type; Griscelli syndrome with neurological impairment; Griscelli syndrome with neurologic impairment
Parent terms: is a Griscelli syndrome
